Organism: Homo sapiens
Source: DGIdb

Targets (30):
- GRIA1 (glutamate ionotropic receptor AMPA type subunit 1): TEND, TdgClinicalTrial
- CACNA1S (calcium voltage-gated channel subunit alpha1 S): PharmGKB
- KCNK16 (potassium two pore domain channel subfamily K member 16): activator; GuideToPharmacology
- GLRB (glycine receptor beta): positive modulator; ChEMBL
- GABRG2 (gamma-aminobutyric acid type A receptor subunit gamma2): positive modulator; ChEMBL
- GABRA2 (gamma-aminobutyric acid type A receptor subunit alpha2): positive modulator; ChEMBL
- GABRQ (gamma-aminobutyric acid type A receptor subunit theta): positive modulator; ChEMBL
- GABRB1 (gamma-aminobutyric acid type A receptor subunit beta1): positive modulator; ChEMBL
- GABRP (gamma-aminobutyric acid type A receptor subunit pi): positive modulator; ChEMBL
- GABRA5 (gamma-aminobutyric acid type A receptor subunit alpha5): positive modulator; ChEMBL
- KCNK18 (potassium two pore domain channel subfamily K member 18): potentiator; ChEMBL
- KCNK3 (potassium two pore domain channel subfamily K member 3): potentiator; ChEMBL
- GABRA6 (gamma-aminobutyric acid type A receptor subunit alpha6): positive modulator; ChEMBL
- KCNK10 (potassium two pore domain channel subfamily K member 10): potentiator; ChEMBL
- GABRA4 (gamma-aminobutyric acid type A receptor subunit alpha4): positive modulator; ChEMBL
- KCNK9 (potassium two pore domain channel subfamily K member 9): potentiator; ChEMBL
- GABRG3 (gamma-aminobutyric acid type A receptor subunit gamma3): positive modulator; ChEMBL
- GABRB3 (gamma-aminobutyric acid type A receptor subunit beta3): positive modulator; ChEMBL
- GABRE (gamma-aminobutyric acid type A receptor subunit epsilon): positive modulator; ChEMBL
- GABRA3 (gamma-aminobutyric acid type A receptor subunit alpha3): positive modulator; ChEMBL
- MC1R (melanocortin 1 receptor): PharmGKB
- ATP2C1 (ATPase secretory pathway Ca2+ transporting 1): TEND, TdgClinicalTrial
- GLRA1 (glycine receptor alpha 1): positive modulator; ChEMBL, TEND, TdgClinicalTrial
- KCNK2 (potassium two pore domain channel subfamily K member 2): activator, potentiator; ChEMBL, GuideToPharmacology
- CYP2E1 (cytochrome P450 family 2 subfamily E member 1): PharmGKB
- GABRD (gamma-aminobutyric acid type A receptor subunit delta): positive modulator; ChEMBL
- GABRG1 (gamma-aminobutyric acid type A receptor subunit gamma1): positive modulator; ChEMBL
- KCNA1 (potassium voltage-gated channel subfamily A member 1): TEND, TdgClinicalTrial
- GABRB2 (gamma-aminobutyric acid type A receptor subunit beta2): positive modulator; ChEMBL
- GABRA1 (gamma-aminobutyric acid type A receptor subunit alpha1): positive modulator; ChEMBL, TEND, TdgClinicalTrial

Compound: ISOFLURANE
